# VAM6

Organism: Saccharomyces cerevisiae
Source: YeastEnrichr library PPI Hubs BioGRID 2018
Set type: interaction partners of the named gene

Genes (837):
AAG1, AAN1, ACE2, ACF4, ACS1, ACS2, ADA2, ADE12, ADE13, ADE17, ADE2, ADE6, ADR1, AEP1, AEP2, AFG2, AFT1, AGC1, AIM23, ALK1, ALY2, ANP1, APJ1, APL1, APL3,
APL4, APL5, APL6, APM3, APM4, APS2, ARD1, ARG1, ARO1, ARO5, ARO8, ARP2, ARP3, ARP5, ARX1, ASI1, ASK10, ATG2, ATP25, AVT4, AXL1, BBP1, BEM1, BEM2, BET3,
BLI1, BLS1, BMS1, BRX1, BUD2, BUD27, BUD6, BUD8, BUL1, BUL2, CAD1, CBF5, CBP1, CBS2, CBT1, CCE1, CCR4, CCT3, CCT4, CCT6, CCT8, CCZ1, CDC1, CDC10, CDC24,
CDC25, CDC53, CDC55, CDC60, CFT2, CHC1, CHP1, CHS2, CIC1, CIN8, CIP1, CIT1, CIT2, CKA1, CKA2, CKB2, CMD1, CMI7, CMR2, CNL1, COG3, COG6, COG8, COP1, COQ4,
COX8, CPA2, CRT10, CSF1, CTR9, CUE3, CYC2, CYR1, CYS3, DBF2, DBP10, DBP2, DBP3, DBP7, DBP8, DBP9, DCK1, DCS1, DED1, DGA1, DHH1, DHR2, DIM1, DIP2, DLT1,
DPH6, DPS1, DRS1, DSK2, DSS1, DSS4, DUR1, DUS3, EBP2, ECM16, ECM30, ECM32, EFG1, EFR3, ELP3, EMW1, EPO1, ERB1, ERG25, ERJ5, ETT1, EXP1, FAA4, FAB1, FAP1,
FAR1, FAR8, FBP26, FCF2, FOL2, FPR3, FPR4, FRK1, FRS1, FRS2, FRT1, FUN12, FYV8, GAD1, GAR1, GBP2, GCD1, GCD11, GCD6, GCD7, GCN3, GDH1, GDH2, GDH3, GEA2,
GEP3, GEP5, GIC2, GIN4, GIP4, GLC7, GLN1, GLO1, GLT1, GMH1, GNT1, GPB1, GPB2, GPH1, GRS1, GSY1, GTA1, GTR1, GTR2, GYP8, HAL5, HAS1, HCA4, HEL2, HGH1,
HIR3, HLJ1, HLR1, HMO1, HOB2, HOS3, HPR1, HRB1, HRD1, HRR25, HSL1, HSP26, HSP42, HTS1, HXK2, IBD2, ICE2, IFM1, IKI3, IKS1, ILS1, IMD2, IMD3, IMD4, IMG1,
IMH1, IML1, IML2, IMP2, IMP3, INP1, IPI3, IPL1, IRA1, IRA2, ISW1, JEM1, JJJ1, JJJ2, KAR3, KOG1, KRE33, KRI1, KRR1, KSP1, KXD1, LAA1, LAM1, LAM4, LAM5,
LCB5, LDO45, LHP1, LMO1, LOA1, LOC1, LSG1, LSM1, LSM12, LSM2, LSM3, LSM4, LSM5, LSM6, LSM7, LST8, LTE1, LTV1, LYS1, MAG2, MAK16, MAK21, MAK5, MAM3, MAP2,
MCM4, MCM6, MDJ1, MDM1, MDS3, MEC1, MEX67, MFT1, MGL2, MGM101, MHP1, MIS1, MKT1, MLC1, MMS1, MNN10, MNR2, MOB2, MON1, MPD1, MRC1, MRD1, MRH4, MRM1, MRN1,
MRP4, MRP49, MRP7, MRPL1, MRPL10, MRPL15, MRPL16, MRPL17, MRPL22, MRPL23, MRPL24, MRPL25, MRPL28, MRPL3, MRPL31, MRPL32, MRPL35, MRPL36, MRPL4, MRPL40, MRPL50, MRPL7, MRPL9, MRPS18, MRPS28,
MRPS35, MRS1, MRT4, MRX1, MRX4, MRX8, MSC3, MSH2, MSL5, MSS11, MSS116, MST1, MTC1, MTC2, MTC4, MTC5, MTG1, MTG2, MTQ1, MTR2, MTR4, MUM2, MYO2, MYO3, MYO4,
MYO5, NAB6, NAM7, NAM9, NAN1, NAP1, NAT1, NAT5, NBA1, NCA2, NCS2, NCS6, NHP2, NHP6A, NIP7, NMD2, NNF2, NOB1, NOC2, NOC3, NOG1, NOG2, NOP12, NOP13, NOP2,
NOP4, NOP53, NOP56, NOP58, NOP8, NOP9, NPR2, NPR3, NSA1, NSA2, NST1, NTE1, NTH2, NUF2, NUG1, NYV1, OCH1, ORC5, OSH3, OXP1, PAA1, PAT1, PBP1, PBP4, PBS2,
PCT1, PEP3, PEP5, PET123, PET127, PET20, PET54, PEX1, PEX19, PEX3, PGI1, PHO81, PHO86, PHO91, PIB2, PIF1, PKC1, PKH2, PKP2, POL2, POL3, POL5, POP2, PPH22, PPZ1,
PPZ2, PRE10, PRE2, PRE3, PRE9, PRI1, PRO1, PRP2, PRP39, PRP43, PRP8, PRS5, PSK1, PSK2, PSR1, PSR2, PTC3, PUF3, PUF6, PUP2, PUT2, PWP2, PXL1, PYC1, PYC2,
QNS1, RAD4, RAD50, RAI1, RAT1, RBG1, RBL2, RCL1, RDH54, REA1, RET1, RET2, RET3, RFA2, RFA3, RFC1, RFC2, RFC3, RFC4, RFC5, RGD2, RGD3, RGP1, RGR1, RHB1,
RIA1, RIE1, RIX1, RIX7, RLP24, RLP7, RMD1, RMD8, RMD9, RML2, RNQ1, RNR2, ROD1, ROK1, ROM2, RPA135, RPA190, RPA49, RPB11, RPB2, RPB3, RPB5, RPC19, RPC40, RPD3,
RPF1, RPF2, RPL10, RPL11A, RPL11B, RPL12A, RPL12B, RPL13B, RPL14A, RPL14B, RPL15A, RPL16A, RPL16B, RPL18A, RPL18B, RPL19A, RPL19B, RPL1A, RPL1B, RPL20A, RPL20B, RPL21A, RPL22A, RPL24A, RPL25,
RPL27A, RPL27B, RPL28, RPL29, RPL2A, RPL2B, RPL3, RPL30, RPL32, RPL33A, RPL33B, RPL34A, RPL34B, RPL35A, RPL35B, RPL36B, RPL43A, RPL43B, RPL4A, RPL4B, RPL5, RPL6A, RPL6B, RPL7B, RPL8B,
RPL9A, RPL9B, RPN1, RPN12, RPN13, RPN2, RPO21, RPO31, RPO41, RPP0, RPS11A, RPS11B, RPS13, RPS15, RPS16A, RPS16B, RPS17A, RPS17B, RPS1A, RPS1B, RPS2, RPS23A, RPS23B, RPS24A, RPS24B,
RPS26A, RPS26B, RPS4A, RPS4B, RPS6A, RPS6B, RPS7A, RPS7B, RPS8A, RPS8B, RPS9B, RPT1, RPT2, RPT4, RPT6, RQT4, RRB1, RRP1, RRP12, RRP14, RRP3, RRP5, RRP6, RRP7, RRP8,
RRP9, RRS1, RSA3, RSE1, RSM10, RSM18, RSM22, RSM23, RSM24, RSM26, RSM27, RSM28, RSM7, RSO55, RTG2, RTK1, RTP1, RTT10, RVS161, RVS167, SAH1, SAL1, SAM2, SAN1, SAP185,
SAP190, SBE22, SBP1, SCP1, SDA1, SDD3, SDS22, SDS3, SEA4, SEC1, SEC10, SEC15, SEC2, SEC21, SEC26, SEC27, SEC28, SEC3, SEC53, SEC65, SEC9, SEN1, SEN34, SEN54, SGN1,
SGT2, SHE2, SHE3, SHE4, SIN4, SIP3, SIP5, SIS1, SKI2, SKI3, SKT5, SLA1, SLA2, SLF1, SLH1, SLM1, SLM2, SLM5, SMC1, SMC2, SMC3, SMD1, SMD2, SMU2, SMY2,
SNF1, SNF2, SNF4, SNL1, SNN1, SNU114, SNX4, SOF1, SOK1, SOV1, SPB4, SPC29, SPO14, SPO7, SPT8, SQS1, SRB6, SRB8, SRO9, SRP14, SRP54, SRP68, SRP72, SSD1, SSF1,
SSH1, STB6, STE11, STE5, STE50, STT4, SUI3, SUV3, SWI5, SYG1, SYP1, TAF3, TAO3, TCO89, TDA3, TDA5, TES1, TFC4, TGL3, TGL4, TGL5, THP3, THR4, THS1, TIF6,
TIM21, TKL1, TMA16, TMA46, TMA64, TOD6, TOM7, TOP2, TOR2, TRA1, TRS120, TRS130, TRS65, TSC11, TUB1, TUB2, TUB3, TUB4, UBC4, UBP1, UBP15, UBP16, UBP2, UBP7, UBR1,
UBX2, UFD4, UGP1, UME1, UPF3, URB1, UTP10, UTP13, UTP15, UTP18, UTP20, UTP21, UTP22, UTP23, UTP30, UTP4, UTP7, UTP8, UTP9, VAB2, VAC14, VAC7, VAM3, VAM6, VAM7,
VAN1, VAS1, VHC1, VID27, VID30, VIP1, VIR1, VMA2, VNX1, VPS13, VPS16, VPS21, VPS3, VPS33, VPS41, VPS53, VPS64, VPS8, VTI1, WHI3, WRS1, WTM1, XDJ1, XRN1, YBR138C,
YCK3, YCR043C, YDJ1, YDR239C, YDR338C, YDR341C, YDR514C, YGR054W, YGR237C, YHB1, YHR131C, YKT6, YLL032C, YLR419W, YML119W, YML6, YPK3, YPK9, YPL077C, YPL150W, YPL257W-B, YPP1, YPR202W, YPT11, YPT32,
YPT52, YPT6, YPT7, YRA1, YRF1-2, YRF1-3, YRF1-6, YRF1-7, YSP2, YTM1, YVC1, ZRT3
